PMVK
Homo sapiens, Harmonizome dataset Pathway Commons Protein-Protein Interactions

phosphomevalonate kinase. This gene encodes a peroxisomal enzyme that catalyzes the conversion of mevalonate 5-phosphate into mevalonate 5-diphosphate, the fifth reaction of the cholesterol biosynthetic pathway. Studies in rat show that the message level and the enzyme activity of this protein is regulated by sterol, and that this regulation is coordinated with 3-hydroxy-3-methylglutaryl coenzyme A reductase, the rate-limiting enzyme of cholesterol biosynthesis. [provided by RefSeq, Sep 2011] (NCBI Entrez Gene Database, 10654)

Link: http://www.ncbi.nlm.nih.gov/gene/10654
Set type: interacting protein
Association: protein-protein associations from low-throughput or high-throughput protein-protein interaction data
Measurement: association by data aggregation

Genes (567):
PPID, DDX21, SNRPF, MATR3, ARF5, CIRBP, MTREX, PRPF8, NAPA, HSD17B10, H1-10, MEMO1, NUP214, NSUN2, ANXA1, EIF3D, PICALM, CBX3, HNRNPH1, COASY, PRDX3, HSP90AB1, ARCN1, PPIL1, PTBP1,
ITSN2, RPL19, FARSB, DDX17, YWHAZ, CCT5, MYBBP1A, HBA2, DDOST, EIF3K, RAC2, SRSF9, LMNA, RPL6, IGF2BP2, TTC9C, RSL1D1, PSMB1, TARDBP, BLVRB, LDHA, KRT1, BOLA2, EEF1E1, SND1,
NUCLEOLIN, DNM2, VTA1, GNB1L, KRT8, MAX, DYNC1H1, UCK2, DHX15, RPS9, RPS20, RPSA, PPP1CC, RPL28, WDR36, CLIC1, IARS1, LONP1, IMMT, EDC4, PTPN11, SEC61B, AGFG1, PPA1, PFN1,
HNRNPA1, RPS14, HSP90AA1, HSPD1, YWHAG, EPS15L1, S100A7, SDCBP, SRSF1, QARS, PHB1, MCM5, PUM1, TFAM, PRRC2C, ATP5F1B, HEATR1, DDX18, RPL8, CAPN1, DDX3X, ATXN2L, KRT2, VCP, PSMC5,
ADAMTSL4, ELAVL1, H4C6, RBM4, EEF1B2, PRMT5, XPO5, RPL14, AK2, CHMP4B, LRRC59, RPS2, ACO2, FUBP1, DIMT1, RPS23, SART3, PRPF3, CAPZA1, SEC24C, RPL11, EIF4H, DHX30, RBM14, VASP,
SRM, PGAM5, SEPTIN7, RPL7, SSB, CSE1L, RCC2, PPT1, FBL, RPS16, MLF2, CCT2, RPL18A, IPO7, PITPNA, TRIM28, RPL23, UPF1, RASGRF2, PRDX6, TUBB6, RPL10A, ABCE1, SRI, RPS28,
MACF1, VCL, STMN1, RPS11, TUFM, DARS1, MPDU1, TLN1, MACROD1, IQGAP1, TPR, PABPC1, MRPL19, SDHA, MYO18A, FLNB, DNAJC7, RPL10, INPPL1, ACTC1, IGHG1, RPL36, SRP14, SAR1B, TBPL1,
PRDX1, HNRNPK, HNRNPA2B1, NAT10, PTGES3, ITGB1, HSPE1, HIP1R, KHSRP, LMNB1, ATAD3A, SNU13, RPS19, SNRPA1, SDHB, H3-4, CHMP2A, HNRNPH3, PLEC, CNOT1, KIDINS220, RPL12, SMARCA5, YWHAE, PSMD2,
ANP32B, TMPO, EEF2, UBE2M, MIF, PI4KA, HNRNPU, PSMD12, TXN, MRPS23, PPP1CB, SRSF6, RPL13, KRT6A, HNRNPC, SNRPD2, YES1, YBX1, TOMM34, QKI, YWHAB, CCAR1, CTSH, NTPCR, LARS1,
NOP56, ACSM3, U2AF2, UBL5, SNRNP200, RPS13, PFKP, TIA1, HNRNPA0, CNBP, NAA15, FKBP4, PSMA3, SLC25A5, LYPLA1, PCBP2, TUBB4B, STOM, EIF3C, TRAP1, VCAM1, PSMA1, NQO1, RACK1, SNRPD1,
MCM6, PSMD13, FUS, UBAP2L, PSMD9, CACYBP, DIAPH1, PYCR1, EIF3B, LSM3, NDUFA2, HK2, EPRS1, RARS1, VDAC2, ATP5ME, HSPB1, MBNL1, VPS35, SLIRP, EIF4A3, RPS5, CAPRIN1, SFPQ, PABPC4,
MAP4, TOP1, RPS10, UBC, CHCHD3, HBG1, MACROH2A1, PTPN23, PSMB2, ANXA2, NUP210, PAFAH1B3, STAT5B, STON2, LYPLA2, RBM3, TARS1, PHF5A, HMGA1, SRP9, NONO, ZYX, CSNK2B, ARL2, H1-5,
LRPPRC, MRTO4, DRG1, UTP18, RPL5, PSMB6, SYK, PSMD11, NDUFS3, CCT7, MYH10, MTHFD1, RFC4, PES1, EIF3L, GANAB, CFL1, RAB10, CD2AP, RPS25, H1-4, RBMX, MAPRE1, NUP205, SYNCRIP,
EMD, HNRNPR, AP2S1, PSMC6, RPN1, EBNA1BP2, NUP93, ARPC4, ATP5PO, BYSL, HNRNPF, ANKRD17, SF3B3, PIK3R2, MCM2, EIF4G1, RGS20, ATP5F1C, EIF4E, MCM4, CBL, IST1, ACAT1, SCAP, EIF4A1,
EIF3A, YARS1, HNRNPD, KPNB1, SSRP1, LARP1, RPL27A, IGF2BP1, XRCC6, H2BC13, HNRNPDL, SEC31A, RPS8, CPSF7, VAMP8, HMGB2, ESD, RPL15, SPTBN1, ACP1, PPP2R1A, RPL35, GAPDH, SF1, KRT18,
PRMT1, RPL23A, EIF4G2, KRT19, MSN, HNRNPL, PDCD6IP, EIF3E, PFDN2, HADHA, HP1BP3, CDK1, DDX42, RPA1, MAPK1, KRT10, FASN, AP2M1, TOP2A, CAPNS1, TNPO1, RPS21, SNRNP70, ITGA5, CHD4,
RPS15A, TFRC, KIF2C, KRT16, CSNK1A1, ESYT1, PHGDH, CAD, RPS27, RPS3, PSMA7, TAGLN2, DBN1, TIAL1, COPA, CENPH, HNRNPA3, RPL38, IPO5, RAVER1, AP2B1, ANKHD1, MARS1, CLTA, MYL4,
CCT4, AKR7A2, PCBP1, TUBB, PFKL, DAZAP1, RPL31, CCT3, RPS3A, GNAI3, PSMA6, GP1BB, IGF2R, ILF3, PIN1, NDUFS1, DNAAF10, AIMP2, FUBP3, RPL7A, MDN1, PDHA1, GART, SLC2A1, S100A8,
SNX3, FLNC, PARP1, HSPA8, YTHDF2, KPNA2, RPS18, BUB3, HBE1, EIF3I, KRT9, CCT8, HNRNPAB, TAF1, CCT6A, TYMS, PPIH, PHB2, PSMA5, HNRNPM, HIP1, PCMT1, HMGB1, RPL18, GSTK1,
GTF2B, DDX39B, GLRX3, RPL4, PRDX2, FERMT3, CTSD, G3BP1, PRKDC, ALDOA, ITGA4, PPP1CA, RAB5C, GCN1, APOE, RPS4X, ACTR3, ETF1, RAN, RANBP1, NAA38, PDCD6, VDAC1, VARS1, TBC1D15,
HSPA1B, ACTR2, PDCD10, APRT, RPL22, ALDH18A1, SCRIB, HBG2, GOLGA7, RPL32, GRB2, PPIA, RPS26, RPLP0, CLTC, EIF2S1, PKM, DDX5, ASNS, VIM, EEF1D, LGALS1, RPL17, FSCN1, MYC,
HBZ, MDH2, CAPZB, MCM3, HSPA5, SMARCA4, EFTUD2, PNP, RPL30, NUDT21, NPM1, PSMA4, DECR1, DDX1, NUP155, RALY, CRKL, PSME3, NUDC, STIP1, RAB35, GSTP1, RAP1B, LDHB, ERLIN1,
DNMT1, GALK1, NACA, RPS6, TCERG1, ENO1, TTLL12, MRPL43, FLNA, RPL26, ALYREF, HSPA9, XRCC5, PCM1, MCM7, DHX16, TCP1
